microRNA set: single-stranded DNA binding (GO:0003697)
Species: Mus musculus
Database: miEAA, GO Annotations indirect mature

microRNAs (161):
mmu-miR-101c, mmu-miR-103-3p, mmu-miR-105, mmu-miR-107-3p, mmu-miR-10a-5p, mmu-miR-10b-5p, mmu-miR-1192, mmu-miR-1195, mmu-miR-1199-5p, mmu-miR-124-3p, mmu-miR-125a-3p, mmu-miR-1264-3p, mmu-miR-129-1-3p, mmu-miR-129-2-3p, mmu-miR-129-5p, mmu-miR-133a-3p, mmu-miR-136-5p, mmu-miR-142a-3p, mmu-miR-149-5p, mmu-miR-150-5p, mmu-miR-15a-5p, mmu-miR-15b-5p, mmu-miR-16-5p, mmu-miR-17-5p, mmu-miR-181a-5p,
mmu-miR-181b-5p, mmu-miR-181c-5p, mmu-miR-181d-5p, mmu-miR-185-5p, mmu-miR-1894-5p, mmu-miR-1896, mmu-miR-1902, mmu-miR-1906, mmu-miR-1907, mmu-miR-1938, mmu-miR-1943-5p, mmu-miR-195a-5p, mmu-miR-1971, mmu-miR-1981-5p, mmu-miR-1983, mmu-miR-1a-3p, mmu-miR-201-5p, mmu-miR-206-3p, mmu-miR-212-3p, mmu-miR-212-5p, mmu-miR-2136, mmu-miR-216a-5p, mmu-miR-216b-5p, mmu-miR-223-3p, mmu-miR-24-3p,
mmu-miR-26a-5p, mmu-miR-27a-3p, mmu-miR-290a-5p, mmu-miR-291a-3p, mmu-miR-292a-5p, mmu-miR-294-3p, mmu-miR-295-3p, mmu-miR-297a-5p, mmu-miR-297b-3p, mmu-miR-298-5p, mmu-miR-301b-3p, mmu-miR-302a-3p, mmu-miR-302b-3p, mmu-miR-302d-3p, mmu-miR-3058-5p, mmu-miR-3060-3p, mmu-miR-3061-3p, mmu-miR-3062-5p, mmu-miR-3064-3p, mmu-miR-3064-5p, mmu-miR-3065-5p, mmu-miR-3072-3p, mmu-miR-3073a-5p, mmu-miR-3076-5p, mmu-miR-3082-5p,
mmu-miR-3085-3p, mmu-miR-3086-3p, mmu-miR-3087-3p, mmu-miR-3089-5p, mmu-miR-30e-5p, mmu-miR-3102-3p, mmu-miR-3105-3p, mmu-miR-3110-5p, mmu-miR-3113-5p, mmu-miR-322-5p, mmu-miR-324-3p, mmu-miR-328-3p, mmu-miR-329-3p, mmu-miR-335-3p, mmu-miR-335-5p, mmu-miR-337-3p, mmu-miR-339-5p, mmu-miR-340-5p, mmu-miR-342-3p, mmu-miR-343, mmu-miR-3470b, mmu-miR-3473a, mmu-miR-3473c, mmu-miR-3474, mmu-miR-362-3p,
mmu-miR-362-5p, mmu-miR-377-3p, mmu-miR-378a-3p, mmu-miR-412-3p, mmu-miR-450b-5p, mmu-miR-451a, mmu-miR-465a-5p, mmu-miR-465b-5p, mmu-miR-465c-5p, mmu-miR-466a-3p, mmu-miR-466d-3p, mmu-miR-466d-5p, mmu-miR-466e-3p, mmu-miR-466f-3p, mmu-miR-466i-3p, mmu-miR-466i-5p, mmu-miR-466k, mmu-miR-466l-5p, mmu-miR-466m-3p, mmu-miR-466n-3p, mmu-miR-466o-3p, mmu-miR-467g, mmu-miR-495-3p, mmu-miR-497a-5p, mmu-miR-503-5p,
mmu-miR-5101, mmu-miR-5120, mmu-miR-5125, mmu-miR-5127, mmu-miR-541-5p, mmu-miR-543-3p, mmu-miR-582-3p, mmu-miR-6344, mmu-miR-665-3p, mmu-miR-668-3p, mmu-miR-669a-3-3p, mmu-miR-669a-3p, mmu-miR-669f-3p, mmu-miR-669m-3p, mmu-miR-669o-3p, mmu-miR-684, mmu-miR-692, mmu-miR-694, mmu-miR-6951-3p, mmu-miR-704, mmu-miR-706, mmu-miR-709, mmu-miR-7116-3p, mmu-miR-743a-3p, mmu-miR-743b-3p,
mmu-miR-743b-5p, mmu-miR-758-3p, mmu-miR-759, mmu-miR-7a-5p, mmu-miR-7b-5p, mmu-miR-804, mmu-miR-876-5p, mmu-miR-882, mmu-miR-883a-3p, mmu-miR-883b-3p, mmu-miR-9-5p
